GALLOPAMIL
Homo sapiens, Probes & Drugs

Targets (28):
- ACE (angiotensin I converting enzyme): inhibitor
- MEN1 (menin 1): biochemical pActivity 5.05
- SLC6A4 (solute carrier family 6 member 4): biochemical pActivity 5.52
- OPRK1 (opioid receptor kappa 1): biochemical pActivity 5.6
- SCN3A (sodium voltage-gated channel alpha subunit 3): biochemical pActivity 5.44
- HTR2A (5-hydroxytryptamine receptor 2A): cellular pActivity 5.44
- HTR2C (5-hydroxytryptamine receptor 2C): biochemical pActivity 5.3
- CACNA1D (calcium voltage-gated channel subunit alpha1 D): biochemical pActivity 8.12
- NPSR1 (neuropeptide S receptor 1): biochemical pActivity 4.7
- HTR1A (5-hydroxytryptamine receptor 1A): cellular pActivity 4.96
- ATP2A2 (ATPase sarcoplasmic/endoplasmic reticulum Ca2+ transporting 2): inhibitor
- PDE4D (phosphodiesterase 4D): biochemical pActivity 5.04
- SCN1A (sodium voltage-gated channel alpha subunit 1): biochemical pActivity 5.44
- CACNA1S (calcium voltage-gated channel subunit alpha1 S): biochemical pActivity 8.12
- KMT2A (lysine methyltransferase 2A): biochemical pActivity 5.05
- DRD3 (dopamine receptor D3): biochemical pActivity 5.48
- LMNA (lamin A/C): biochemical pActivity 6.25
- HTR2B (5-hydroxytryptamine receptor 2B): biochemical pActivity 7.09; cellular pActivity 6.07
- CACNA1F (calcium voltage-gated channel subunit alpha1 F): biochemical pActivity 8.12
- KCNH2 (potassium voltage-gated channel subfamily H member 2): biochemical pActivity 5.72
- ADRA2A (adrenoceptor alpha 2A): cellular pActivity 4.6
- MME (membrane metalloendopeptidase): inhibitor
- ABCB1 (ATP binding cassette subfamily B member 1): cellular pActivity 5.5
- DRD2 (dopamine receptor D2): biochemical pActivity 5.0
- PMP22 (peripheral myelin protein 22): biochemical pActivity 4.07
- ADRA2C (adrenoceptor alpha 2C): biochemical pActivity 5.12
- SCN2A (sodium voltage-gated channel alpha subunit 2): biochemical pActivity 5.44
- CACNA1C (calcium voltage-gated channel subunit alpha1 C): biochemical pActivity 7.65; cellular pActivity 7.77
